spliceosomal complex disassembly
Aspergillus nidulans FGSC A4, Gene Ontology annotations

Disassembly of a spliceosomal complex with the ATP-dependent release of the product RNAs, one of which is composed of the joined exons. In cis splicing, the other product is the excised sequence, often a single intron, in a lariat structure.

Identifier: GO:0000390
Synonyms: spliceosome complex disassembly
Parent terms: is a protein-RNA complex disassembly; part of mRNA splicing, via spliceosome
Aspect: biological process
Evidence codes: IBA biological aspect of ancestor; IEA electronic annotation

Genes annotated directly (2):
- ANIA_00059 (putative cell cycle control protein (Cwf23)): involved in, IBA
- ANIA_05578 (mRNA splicing protein SPP382): involved in, IBA; IEA

Genes annotated directly: involved in, IEA (4):
ANIA_00133, ANIA_04721, ANIA_10211, ded1
